PMC9928866-Table1.DOCX-11-MSX2_3_MSX2
Homo sapiens, Harmonizome dataset Rummagene Transcription Factor Associations 2026

Study: PMC9928866
Set type: transcription factor
Association: gene-transcription factor associations from automated text-mining of biomedical literature
Measurement: association by text-mining

Genes (17):
- CTCF (CCCTC-binding factor)
- HNF1A (HNF1 homeobox A)
- HOXC5 (homeobox C5)
- LEF1 (lymphoid enhancer binding factor 1)
- NEUROD1 (neuronal differentiation 1)
- NFATC1 (nuclear factor of activated T cells 1)
- NFKB1 (nuclear factor kappa B subunit 1)
- NKX3-1 (NK3 homeobox 1)
- NR4A2 (nuclear receptor subfamily 4 group A member 2)
- PCBP1 (poly(rC) binding protein 1)
- PHOX2A (paired like homeobox 2A)
- REL (REL proto-oncogene, NF-kB subunit)
- RELA (RELA proto-oncogene, NF-kB subunit)
- REST (RE1 silencing transcription factor)
- STAT5A (signal transducer and activator of transcription 5A)
- YY1 (YY1 transcription factor)
- ZNF354C (zinc finger protein 354C)
